autosomal recessive spinocerebellar ataxia 32
Mus musculus, Alliance of Genome Resources disease annotations

An autosomal recessive cerebellar ataxia characterized by onset of gait ataxia in the second or third decade of life that has material basis in homozygous or compound heterozygous mutation in the PRDX3 gene on chromosome 10q26.

Identifier: DOID:0070413
Synonyms: SCAR32
Parent terms: is a autosomal recessive cerebellar ataxia
Evidence codes: IEA electronic annotation

Associated genes (1):
- Prdx3 (peroxiredoxin 3): implicated via orthology, IEA based on PRDX3 (Hsa), Prx3 (Dme), prdx3 (Dre)
